GO term: alkylglycerophosphoethanolamine phosphodiesterase activity
Species: Xenopus tropicalis
Database: Gene Ontology annotations
Description: Catalysis of the reaction: H2O + 1-alkyl-sn-glycero-3-phosphoethanolamine = ethanolamine + 1-alkyl-sn-glycerol 3-phosphate.
Identifier: GO:0047391
Parent terms: is a phosphoric diester hydrolase activity
Aspect: molecular function
Evidence codes: IBA biological aspect of ancestor; IEA electronic annotation

Genes annotated directly (1):
- enpp2 (ectonucleotide pyrophosphatase/phosphodiesterase 2): enables, IEA; IBA
